Gene list: PMC2755611__F1
Species: Homo sapiens
Database: Harmonizome dataset PFOCR Pathway Figure Associations 2023
Description: Regulation of aging: does autophagy underlie longevity? (Pathway Figure Optical Character Recognition, )
Study: PMC2755611
Link: https://pfocr.wikipathways.org/figures/PMC2755611__F1.html
Set type: pathway

Genes (9):
IGF1, TSC2, SIRT1, PTEN, RAF1, TSC1, RHEB, NRF1, SIRT2
